Organism: Homo sapiens
Source: miEAA, GO Annotations indirect mature (part 1 of 2)

microRNAs (2463):
hsa-miR-6868-5p, hsa-miR-454-5p, hsa-miR-614, hsa-miR-4738-3p, hsa-miR-4423-5p, hsa-miR-365b-5p, hsa-miR-3617-5p, hsa-miR-6784-3p, hsa-miR-4255, hsa-miR-374a-5p, hsa-miR-520d-3p, hsa-miR-1307-3p, hsa-miR-516b-3p, hsa-miR-548ac, hsa-miR-4434, hsa-miR-4668-3p, hsa-miR-3679-5p, hsa-miR-3529-5p, hsa-miR-4675, hsa-miR-92b-3p, hsa-miR-7108-5p, hsa-miR-6504-5p, hsa-miR-4429, hsa-miR-127-3p, hsa-miR-580-3p,
hsa-miR-8086, hsa-miR-3136-3p, hsa-miR-5187-5p, hsa-miR-520f-5p, hsa-miR-548f-5p, hsa-miR-508-3p, hsa-miR-574-5p, hsa-miR-4313, hsa-miR-3129-5p, hsa-miR-7705, hsa-miR-1262, hsa-miR-221-5p, hsa-miR-4263, hsa-miR-154-5p, hsa-miR-17-3p, hsa-miR-3606-5p, hsa-miR-4654, hsa-miR-6891-3p, hsa-miR-5571-5p, hsa-miR-1264, hsa-miR-6516-5p, hsa-miR-6076, hsa-miR-4722-3p, hsa-miR-4473, hsa-miR-1182,
hsa-miR-375-3p, hsa-miR-4759, hsa-miR-3074-5p, hsa-miR-129-5p, hsa-miR-3615, hsa-miR-3145-5p, hsa-miR-153-3p, hsa-miR-4671-5p, hsa-miR-4778-5p, hsa-miR-4643, hsa-miR-5706, hsa-miR-1185-2-3p, hsa-miR-495-5p, hsa-miR-548aa, hsa-miR-6125, hsa-miR-6746-3p, hsa-miR-4433a-5p, hsa-miR-5009-5p, hsa-miR-4493, hsa-miR-6793-3p, hsa-miR-8085, hsa-miR-4537, hsa-miR-802, hsa-miR-490-5p, hsa-miR-675-3p,
hsa-miR-2276-5p, hsa-miR-4777-5p, hsa-miR-1252-5p, hsa-miR-4436b-3p, hsa-miR-6829-3p, hsa-miR-670-3p, hsa-miR-423-5p, hsa-miR-6744-5p, hsa-miR-6735-3p, hsa-miR-8054, hsa-miR-1202, hsa-miR-4636, hsa-miR-4710, hsa-miR-4753-3p, hsa-miR-4431, hsa-miR-216b-5p, hsa-miR-125b-1-3p, hsa-miR-8078, hsa-miR-6809-3p, hsa-miR-6845-5p, hsa-miR-3682-3p, hsa-miR-100-3p, hsa-miR-5004-5p, hsa-miR-604, hsa-miR-6500-5p,
hsa-miR-31-3p, hsa-miR-567, hsa-miR-3158-3p, hsa-miR-1909-5p, hsa-miR-6090, hsa-miR-4423-3p, hsa-miR-3926, hsa-miR-4251, hsa-miR-1205, hsa-miR-6844, hsa-miR-4282, hsa-miR-1183, hsa-miR-1250-3p, hsa-miR-3616-3p, hsa-miR-6735-5p, hsa-miR-5006-3p, hsa-miR-1287-5p, hsa-miR-6766-3p, hsa-miR-369-5p, hsa-miR-501-3p, hsa-miR-3196, hsa-miR-3612, hsa-miR-205-5p, hsa-miR-1306-3p, hsa-miR-6826-5p,
hsa-miR-301b-5p, hsa-miR-6738-5p, hsa-miR-214-5p, hsa-miR-1285-3p, hsa-miR-362-5p, hsa-miR-1912-3p, hsa-miR-3151-3p, hsa-miR-5196-5p, hsa-miR-6075, hsa-miR-6841-3p, hsa-miR-365a-5p, hsa-miR-381-3p, hsa-miR-550a-3-5p, hsa-miR-4679, hsa-miR-4299, hsa-miR-27b-5p, hsa-miR-7851-3p, hsa-miR-3620-5p, hsa-miR-1343-3p, hsa-miR-548av-3p, hsa-miR-363-3p, hsa-miR-7855-5p, hsa-miR-7844-5p, hsa-miR-924, hsa-miR-619-3p,
hsa-miR-4645-5p, hsa-miR-8055, hsa-miR-4661-3p, hsa-miR-23b-5p, hsa-miR-4458, hsa-miR-4488, hsa-miR-4649-5p, hsa-miR-7843-5p, hsa-miR-6789-5p, hsa-miR-6869-5p, hsa-miR-676-3p, hsa-miR-106a-3p, hsa-miR-892a, hsa-miR-6722-5p, hsa-miR-6814-5p, hsa-miR-6730-5p, hsa-miR-4693-3p, hsa-miR-548e-3p, hsa-miR-143-5p, hsa-miR-3944-5p, hsa-miR-4760-5p, hsa-miR-6758-5p, hsa-miR-19b-1-5p, hsa-miR-4452, hsa-miR-371a-3p,
hsa-miR-4324, hsa-miR-374c-5p, hsa-miR-4253, hsa-miR-6821-3p, hsa-miR-372-3p, hsa-miR-8079, hsa-miR-6511b-3p, hsa-miR-6890-3p, hsa-miR-4657, hsa-miR-1270, hsa-miR-548ay-5p, hsa-miR-222-3p, hsa-miR-204-5p, hsa-miR-595, hsa-miR-4786-5p, hsa-miR-6830-3p, hsa-miR-4320, hsa-miR-944, hsa-miR-3198, hsa-miR-188-3p, hsa-miR-384, hsa-miR-7108-3p, hsa-miR-6736-5p, hsa-miR-425-3p, hsa-miR-373-3p,
hsa-miR-6868-3p, hsa-miR-6720-5p, hsa-miR-429, hsa-miR-3135a, hsa-miR-139-3p, hsa-miR-548n, hsa-miR-6737-3p, hsa-miR-6817-3p, hsa-miR-4653-5p, hsa-miR-5089-5p, hsa-miR-591, hsa-miR-4763-3p, hsa-miR-3681-3p, hsa-miR-3914, hsa-miR-410-3p, hsa-miR-548d-5p, hsa-miR-891b, hsa-miR-302e, hsa-miR-1224-5p, hsa-miR-3177-5p, hsa-miR-32-3p, hsa-miR-5189-3p, hsa-miR-96-5p, hsa-miR-503-3p, hsa-miR-224-5p,
hsa-miR-4666a-5p, hsa-miR-518a-5p, hsa-miR-590-5p, hsa-miR-4790-5p, hsa-miR-2681-5p, hsa-miR-3144-5p, hsa-miR-298, hsa-miR-4723-3p, hsa-miR-520e-3p, hsa-miR-6736-3p, hsa-miR-4462, hsa-miR-4662a-3p, hsa-miR-125a-5p, hsa-miR-4659b-5p, hsa-miR-4650-5p, hsa-miR-8057, hsa-miR-548m, hsa-miR-6885-5p, hsa-miR-552-5p, hsa-miR-641, hsa-miR-3139, hsa-miR-877-5p, hsa-miR-3622b-5p, hsa-miR-141-3p, hsa-miR-4288,
hsa-miR-1296-3p, hsa-miR-4791, hsa-miR-627-3p, hsa-miR-544a, hsa-miR-4681, hsa-miR-651-3p, hsa-miR-518e-5p, hsa-miR-1289, hsa-miR-513c-5p, hsa-miR-4508, hsa-miR-3187-3p, hsa-miR-222-5p, hsa-miR-130a-3p, hsa-miR-504-5p, hsa-miR-302a-5p, hsa-miR-5186, hsa-miR-6831-3p, hsa-miR-4433a-3p, hsa-miR-664a-5p, hsa-miR-3912-5p, hsa-miR-5580-3p, hsa-miR-4536-5p, hsa-let-7a-5p, hsa-miR-8067, hsa-miR-602,
hsa-miR-5189-5p, hsa-miR-939-5p, hsa-miR-4474-3p, hsa-miR-33b-3p, hsa-miR-6720-3p, hsa-miR-5581-3p, hsa-miR-6738-3p, hsa-miR-548aw, hsa-miR-345-5p, hsa-miR-550b-2-5p, hsa-miR-584-5p, hsa-miR-876-3p, hsa-miR-3661, hsa-miR-4677-5p, hsa-miR-363-5p, hsa-miR-153-5p, hsa-miR-5194, hsa-miR-5571-3p, hsa-miR-2110, hsa-miR-499b-3p, hsa-miR-6885-3p, hsa-miR-16-2-3p, hsa-miR-4509, hsa-miR-6754-5p, hsa-miR-487a-5p,
hsa-miR-93-3p, hsa-miR-518d-3p, hsa-miR-4278, hsa-miR-4787-5p, hsa-miR-4687-5p, hsa-miR-200c-3p, hsa-miR-3175, hsa-let-7a-3p, hsa-miR-5010-5p, hsa-miR-513a-5p, hsa-miR-527, hsa-miR-204-3p, hsa-miR-6771-5p, hsa-miR-466, hsa-miR-3127-3p, hsa-miR-7706, hsa-miR-151a-3p, hsa-miR-320e, hsa-miR-4528, hsa-miR-431-3p, hsa-miR-5088-5p, hsa-miR-29c-5p, hsa-miR-651-5p, hsa-miR-6745, hsa-miR-548p,
hsa-miR-33a-5p, hsa-miR-216a-5p, hsa-miR-146a-5p, hsa-miR-4765, hsa-miR-4482-3p, hsa-miR-6741-5p, hsa-miR-6068, hsa-miR-5582-3p, hsa-miR-616-5p, hsa-miR-6810-5p, hsa-miR-6715a-3p, hsa-miR-4483, hsa-miR-3942-5p, hsa-miR-7975, hsa-miR-939-3p, hsa-miR-320c, hsa-miR-432-5p, hsa-miR-374c-3p, hsa-miR-507, hsa-miR-4533, hsa-miR-6131, hsa-miR-605-3p, hsa-miR-6842-5p, hsa-miR-202-5p, hsa-miR-7845-5p,
hsa-miR-145-3p, hsa-miR-4773, hsa-miR-499b-5p, hsa-miR-4516, hsa-miR-4433b-3p, hsa-miR-2116-3p, hsa-miR-513b-3p, hsa-miR-6848-5p, hsa-miR-3921, hsa-miR-3191-3p, hsa-miR-211-5p, hsa-miR-611, hsa-miR-495-3p, hsa-miR-4719, hsa-miR-1248, hsa-miR-3935, hsa-miR-4758-3p, hsa-miR-8066, hsa-miR-548aj-5p, hsa-miR-6729-3p, hsa-miR-1908-5p, hsa-miR-548l, hsa-miR-4728-3p, hsa-miR-3158-5p, hsa-miR-6508-5p,
hsa-miR-6821-5p, hsa-miR-6884-5p, hsa-miR-5000-3p, hsa-miR-7850-5p, hsa-miR-2277-5p, hsa-miR-3197, hsa-miR-1184, hsa-miR-4790-3p, hsa-miR-4690-5p, hsa-miR-588, hsa-miR-376a-5p, hsa-miR-2115-5p, hsa-miR-548at-5p, hsa-miR-548g-5p, hsa-miR-7-5p, hsa-miR-4267, hsa-miR-7161-3p, hsa-miR-4802-3p, hsa-miR-548h-3p, hsa-miR-152-3p, hsa-miR-208b-5p, hsa-miR-718, hsa-miR-4739, hsa-miR-3187-5p, hsa-miR-4693-5p,
hsa-miR-7853-5p, hsa-miR-3689a-5p, hsa-miR-876-5p, hsa-miR-3668, hsa-miR-519e-3p, hsa-miR-181c-3p, hsa-miR-4303, hsa-miR-4526, hsa-miR-3174, hsa-miR-3606-3p, hsa-miR-365b-3p, hsa-miR-4520-3p, hsa-miR-5584-3p, hsa-miR-26a-5p, hsa-miR-510-3p, hsa-miR-5094, hsa-miR-4772-3p, hsa-miR-4682, hsa-miR-138-2-3p, hsa-miR-1185-1-3p, hsa-miR-4660, hsa-miR-4685-3p, hsa-miR-4490, hsa-miR-874-5p, hsa-miR-7703,
hsa-miR-8065, hsa-miR-3133, hsa-miR-1271-5p, hsa-miR-205-3p, hsa-miR-7158-5p, hsa-miR-550b-3p, hsa-miR-5191, hsa-miR-6833-5p, hsa-miR-631, hsa-miR-3134, hsa-miR-15b-3p, hsa-miR-6779-3p, hsa-miR-4521, hsa-miR-584-3p, hsa-miR-6080, hsa-miR-32-5p, hsa-miR-625-5p, hsa-miR-4311, hsa-miR-1272, hsa-miR-3166, hsa-let-7d-5p, hsa-miR-582-3p, hsa-miR-3689a-3p, hsa-miR-1236-5p, hsa-miR-3065-3p,
hsa-miR-6746-5p, hsa-miR-3925-3p, hsa-miR-8064, hsa-miR-106a-5p, hsa-miR-23c, hsa-miR-3149, hsa-miR-943, hsa-miR-2355-5p, hsa-miR-6807-5p, hsa-miR-5007-3p, hsa-miR-3161, hsa-miR-4697-3p, hsa-miR-548az-3p, hsa-miR-6842-3p, hsa-miR-545-5p, hsa-miR-3529-3p, hsa-miR-4704-5p, hsa-miR-2682-5p, hsa-miR-4484, hsa-miR-5685, hsa-miR-942-5p, hsa-miR-1245a, hsa-miR-576-5p, hsa-miR-4723-5p, hsa-miR-4276,
hsa-miR-4667-5p, hsa-miR-5585-3p, hsa-miR-502-5p, hsa-miR-4755-3p, hsa-miR-5690, hsa-miR-8089, hsa-miR-4502, hsa-miR-4728-5p, hsa-miR-4676-3p, hsa-miR-1304-5p, hsa-miR-517b-3p, hsa-miR-1324, hsa-miR-744-5p, hsa-miR-4275, hsa-miR-6870-5p, hsa-miR-3662, hsa-miR-4503, hsa-miR-3153, hsa-miR-548f-3p, hsa-miR-4481, hsa-miR-6752-3p, hsa-miR-6782-5p, hsa-miR-6715b-5p, hsa-miR-4782-3p, hsa-miR-4507,
hsa-miR-134-5p, hsa-miR-374b-3p, hsa-miR-6756-5p, hsa-miR-34c-3p, hsa-miR-650, hsa-miR-4292, hsa-miR-203b-3p, hsa-miR-653-3p, hsa-miR-9-3p, hsa-miR-4760-3p, hsa-miR-5692c, hsa-miR-4272, hsa-miR-181c-5p, hsa-miR-5195-5p, hsa-miR-3652, hsa-miR-4720-5p, hsa-miR-1587, hsa-miR-1178-5p, hsa-miR-3683, hsa-miR-6764-5p, hsa-miR-1915-5p, hsa-miR-6769b-3p, hsa-miR-4269, hsa-miR-4793-5p, hsa-miR-936,
hsa-miR-888-3p, hsa-miR-210-5p, hsa-miR-378i, hsa-miR-4518, hsa-miR-6840-5p, hsa-miR-5008-5p, hsa-miR-6787-3p, hsa-miR-29b-1-5p, hsa-miR-542-5p, hsa-miR-517-5p, hsa-miR-934, hsa-miR-642a-3p, hsa-miR-3916, hsa-miR-1244, hsa-miR-5693, hsa-miR-3157-5p, hsa-miR-6724-5p, hsa-miR-26a-1-3p, hsa-miR-34a-3p, hsa-miR-5006-5p, hsa-miR-4701-5p, hsa-miR-370-5p, hsa-miR-630, hsa-miR-7849-3p, hsa-miR-3685,
hsa-miR-6081, hsa-miR-5688, hsa-miR-7106-3p, hsa-miR-1237-5p, hsa-miR-4787-3p, hsa-miR-548aq-5p, hsa-miR-7162-3p, hsa-miR-6881-5p, hsa-miR-1277-5p, hsa-miR-7157-5p, hsa-miR-324-3p, hsa-miR-2053, hsa-miR-134-3p, hsa-miR-4748, hsa-miR-6809-5p, hsa-miR-4639-5p, hsa-miR-6748-5p, hsa-miR-3195, hsa-miR-5589-5p, hsa-miR-1207-5p, hsa-miR-6134, hsa-miR-4796-5p, hsa-miR-6894-3p, hsa-miR-200c-5p, hsa-miR-4659a-3p,
hsa-miR-6853-5p, hsa-miR-3688-5p, hsa-miR-1203, hsa-miR-6512-5p, hsa-miR-1537-5p, hsa-miR-6126, hsa-miR-500a-5p, hsa-miR-4769-3p, hsa-miR-216b-3p, hsa-miR-150-3p, hsa-miR-1181, hsa-miR-4762-3p, hsa-miR-3165, hsa-miR-3188, hsa-miR-6882-5p, hsa-miR-380-3p, hsa-miR-486-5p, hsa-miR-6760-3p, hsa-miR-6807-3p, hsa-miR-6849-3p, hsa-miR-4778-3p, hsa-miR-3689d, hsa-miR-548al, hsa-miR-24-2-5p, hsa-miR-6798-3p,
hsa-miR-4284, hsa-miR-516a-5p, hsa-miR-193b-3p, hsa-miR-421, hsa-miR-607, hsa-miR-6739-5p, hsa-miR-6761-5p, hsa-miR-3939, hsa-miR-3650, hsa-miR-4796-3p, hsa-miR-224-3p, hsa-miR-199a-3p, hsa-miR-4746-3p, hsa-miR-593-5p, hsa-miR-6784-5p, hsa-miR-3938, hsa-miR-516b-5p, hsa-miR-5681b, hsa-miR-1227-5p, hsa-miR-4749-3p, hsa-miR-548y, hsa-miR-2277-3p, hsa-miR-586, hsa-miR-6812-5p, hsa-miR-1277-3p,
hsa-miR-1293, hsa-miR-3616-5p, hsa-miR-27a-3p, hsa-miR-1269b, hsa-miR-362-3p, hsa-miR-6825-5p, hsa-miR-339-3p, hsa-miR-200a-3p, hsa-miR-5697, hsa-miR-6502-5p, hsa-miR-335-5p, hsa-miR-6789-3p, hsa-miR-8082, hsa-miR-3124-3p, hsa-miR-5591-3p, hsa-miR-328-5p, hsa-miR-7107-5p, hsa-miR-1825, hsa-miR-340-3p, hsa-miR-6873-5p, hsa-miR-5589-3p, hsa-miR-9-5p, hsa-miR-7112-5p, hsa-miR-711, hsa-miR-4724-3p,
hsa-miR-490-3p, hsa-miR-6507-5p, hsa-miR-4766-3p, hsa-miR-5689, hsa-miR-518f-3p, hsa-miR-3936, hsa-miR-6798-5p, hsa-miR-4713-5p, hsa-miR-6730-3p, hsa-miR-3675-3p, hsa-miR-217-5p, hsa-miR-3665, hsa-miR-4530, hsa-miR-6815-3p, hsa-miR-182-3p, hsa-miR-1292-3p, hsa-miR-4514, hsa-miR-3182, hsa-miR-190b-5p, hsa-miR-130b-5p, hsa-miR-301a-3p, hsa-miR-2115-3p, hsa-miR-4522, hsa-miR-519a-5p, hsa-miR-5692b,
hsa-miR-29b-2-5p, hsa-miR-1257, hsa-let-7d-3p, hsa-miR-1185-5p, hsa-miR-4286, hsa-miR-3934-3p, hsa-miR-5700, hsa-miR-4640-3p, hsa-miR-550a-5p, hsa-miR-3151-5p, hsa-miR-208a-3p, hsa-miR-4745-5p, hsa-miR-4265, hsa-miR-6826-3p, hsa-miR-6808-5p, hsa-miR-3617-3p, hsa-miR-6819-3p, hsa-miR-3649, hsa-miR-665, hsa-miR-3186-5p, hsa-miR-3150a-3p, hsa-miR-1283, hsa-miR-503-5p, hsa-miR-2467-3p, hsa-miR-744-3p,
hsa-miR-8060, hsa-miR-6862-3p, hsa-miR-193a-3p, hsa-miR-6780a-5p, hsa-miR-98-3p, hsa-miR-4750-3p, hsa-miR-370-3p, hsa-miR-598-3p, hsa-miR-3667-5p, hsa-miR-139-5p, hsa-miR-27a-5p, hsa-miR-6767-3p, hsa-miR-4468, hsa-miR-135b-3p, hsa-miR-4669, hsa-miR-4505, hsa-miR-3972, hsa-miR-215-3p, hsa-miR-5703, hsa-miR-578, hsa-miR-4774-5p, hsa-miR-4422, hsa-miR-1224-3p, hsa-miR-4511, hsa-miR-4781-3p,
hsa-miR-4510, hsa-miR-7113-3p, hsa-miR-6890-5p, hsa-miR-7976, hsa-miR-5587-5p, hsa-miR-6766-5p, hsa-miR-3145-3p, hsa-miR-6811-5p, hsa-miR-4731-5p, hsa-miR-1180-5p, hsa-miR-4797-3p, hsa-miR-6777-3p, hsa-miR-574-3p, hsa-miR-6823-3p, hsa-miR-1291, hsa-miR-6779-5p, hsa-miR-4477b, hsa-miR-6780a-3p, hsa-miR-3150a-5p, hsa-miR-1471, hsa-miR-1306-5p, hsa-miR-5702, hsa-miR-606, hsa-miR-548w, hsa-miR-4497,
hsa-miR-941, hsa-miR-223-3p, hsa-miR-1288-3p, hsa-miR-569, hsa-miR-3925-5p, hsa-miR-3183, hsa-miR-3622b-3p, hsa-miR-3689b-5p, hsa-miR-412-3p, hsa-miR-3605-3p, hsa-miR-6839-3p, hsa-miR-4692, hsa-miR-3614-3p, hsa-miR-875-3p, hsa-miR-1178-3p, hsa-miR-6871-5p, hsa-miR-4740-3p, hsa-miR-8080, hsa-miR-376b-5p, hsa-miR-1914-3p, hsa-miR-5187-3p, hsa-miR-3173-3p, hsa-miR-4316, hsa-miR-5708, hsa-miR-4464,
hsa-miR-6765-5p, hsa-miR-485-3p, hsa-miR-5579-5p, hsa-miR-6740-5p, hsa-miR-4756-5p, hsa-miR-4325, hsa-miR-4783-5p, hsa-miR-5582-5p, hsa-miR-3138, hsa-miR-194-3p, hsa-miR-1323, hsa-miR-2276-3p, hsa-miR-548h-5p, hsa-miR-4534, hsa-miR-6499-3p, hsa-miR-4524a-5p, hsa-miR-4769-5p, hsa-miR-4684-3p, hsa-miR-6888-5p, hsa-miR-3651, hsa-miR-3920, hsa-miR-656-3p, hsa-miR-4291, hsa-miR-548ak, hsa-miR-766-5p,
hsa-miR-4538, hsa-miR-5011-3p, hsa-miR-219a-1-3p, hsa-miR-378g, hsa-miR-3064-3p, hsa-miR-6747-3p, hsa-miR-2116-5p, hsa-miR-5586-5p, hsa-miR-4454, hsa-miR-6082, hsa-miR-124-3p, hsa-miR-3960, hsa-miR-6781-3p, hsa-miR-4479, hsa-miR-497-5p, hsa-miR-3146, hsa-miR-6877-3p, hsa-miR-668-3p, hsa-miR-4499, hsa-miR-4437, hsa-miR-519b-5p, hsa-miR-525-3p, hsa-miR-4329, hsa-miR-548b-5p, hsa-miR-4529-5p,
hsa-miR-548as-5p, hsa-miR-6883-5p, hsa-miR-200a-5p, hsa-miR-758-3p, hsa-miR-1284, hsa-miR-6074, hsa-miR-3690, hsa-miR-6770-5p, hsa-miR-4707-5p, hsa-miR-5699-3p, hsa-miR-3180-5p, hsa-miR-6893-5p, hsa-miR-4761-5p, hsa-miR-494-3p, hsa-miR-6071, hsa-miR-15a-3p, hsa-miR-3118, hsa-miR-3929, hsa-miR-6799-3p, hsa-miR-6785-5p, hsa-miR-4747-5p, hsa-miR-4646-5p, hsa-miR-6737-5p, hsa-miR-3119, hsa-miR-6505-5p,
hsa-miR-4436b-5p, hsa-miR-3619-5p, hsa-miR-5190, hsa-miR-5002-3p, hsa-miR-518d-5p, hsa-miR-3154, hsa-miR-10a-3p, hsa-miR-361-3p, hsa-miR-548aj-3p, hsa-miR-376a-2-5p, hsa-miR-4698, hsa-miR-4732-5p, hsa-miR-938, hsa-miR-6763-5p, hsa-miR-3127-5p, hsa-miR-642b-5p, hsa-miR-6727-3p, hsa-miR-3659, hsa-miR-3937, hsa-miR-1266-5p, hsa-miR-4734, hsa-miR-6852-5p, hsa-miR-6889-5p, hsa-miR-548as-3p, hsa-miR-4285,
hsa-miR-6871-3p, hsa-miR-548ae-3p, hsa-miR-6780b-5p, hsa-miR-3160-3p, hsa-miR-4447, hsa-miR-518a-3p, hsa-miR-132-3p, hsa-miR-18a-5p, hsa-miR-5003-3p, hsa-miR-6800-5p, hsa-miR-4293, hsa-miR-1251-3p, hsa-miR-181b-2-3p, hsa-miR-1225-5p, hsa-miR-1910-3p, hsa-miR-4999-3p, hsa-miR-6781-5p, hsa-miR-2114-3p, hsa-miR-8075, hsa-miR-1343-5p, hsa-miR-6886-3p, hsa-miR-548k, hsa-miR-766-3p, hsa-miR-20a-3p, hsa-miR-512-3p,
hsa-miR-8063, hsa-miR-3128, hsa-miR-4469, hsa-miR-92a-3p, hsa-miR-509-3-5p, hsa-miR-4427, hsa-miR-30e-5p, hsa-miR-122-3p, hsa-miR-6772-5p, hsa-miR-3155a, hsa-miR-200b-3p, hsa-miR-4694-3p, hsa-miR-6796-3p, hsa-miR-7114-3p, hsa-miR-7151-3p, hsa-miR-187-3p, hsa-miR-629-5p, hsa-miR-671-5p, hsa-miR-7150, hsa-miR-1226-3p, hsa-miR-3186-3p, hsa-miR-6732-3p, hsa-miR-7113-5p, hsa-miR-4659a-5p, hsa-miR-8081,
hsa-miR-548c-5p, hsa-miR-6769b-5p, hsa-miR-551b-5p, hsa-miR-1295b-5p, hsa-miR-597-5p, hsa-miR-6879-5p, hsa-miR-4705, hsa-miR-6841-5p, hsa-miR-4703-5p, hsa-miR-6880-5p, hsa-miR-505-5p, hsa-miR-4443, hsa-miR-4802-5p, hsa-miR-6814-3p, hsa-miR-4711-3p, hsa-miR-6828-3p, hsa-miR-6795-5p, hsa-miR-7702, hsa-miR-148a-5p, hsa-miR-769-5p, hsa-miR-4768-5p, hsa-miR-3942-3p, hsa-miR-592, hsa-miR-147a, hsa-miR-541-3p,
hsa-miR-6762-3p, hsa-miR-6719-3p, hsa-miR-6864-3p, hsa-miR-302a-3p, hsa-miR-4726-5p, hsa-miR-6827-3p, hsa-miR-3666, hsa-miR-4697-5p, hsa-miR-6768-5p, hsa-miR-4788, hsa-miR-522-5p, hsa-miR-653-5p, hsa-miR-3122, hsa-miR-570-3p, hsa-miR-3181, hsa-miR-5000-5p, hsa-miR-4310, hsa-miR-6876-3p, hsa-miR-3682-5p, hsa-miR-573, hsa-miR-5701, hsa-miR-6776-3p, hsa-miR-377-5p, hsa-miR-6886-5p, hsa-miR-6830-5p,
hsa-miR-4671-3p, hsa-miR-7155-3p, hsa-miR-338-5p, hsa-miR-29c-3p, hsa-miR-3609, hsa-miR-4315, hsa-miR-5584-5p, hsa-miR-514a-5p, hsa-miR-1911-3p, hsa-miR-1908-3p, hsa-miR-548t-3p, hsa-miR-3657, hsa-miR-4428, hsa-miR-655-3p, hsa-miR-548ai, hsa-miR-623, hsa-miR-146b-3p, hsa-miR-4691-3p, hsa-miR-7-1-3p, hsa-miR-4470, hsa-miR-554, hsa-miR-4685-5p, hsa-miR-6847-5p, hsa-miR-7157-3p, hsa-miR-6882-3p,
hsa-miR-3922-3p, hsa-miR-6747-5p, hsa-miR-4476, hsa-miR-107, hsa-miR-4714-5p, hsa-miR-633, hsa-miR-4641, hsa-miR-8056, hsa-miR-609, hsa-miR-31-5p, hsa-miR-520b-3p, hsa-miR-6755-3p, hsa-miR-1249-3p, hsa-miR-659-3p, hsa-miR-3184-3p, hsa-let-7g-3p, hsa-miR-30b-5p, hsa-miR-4761-3p, hsa-miR-6124, hsa-miR-3940-5p, hsa-miR-4300, hsa-miR-548ba, hsa-miR-2355-3p, hsa-miR-590-3p, hsa-miR-5588-3p,
hsa-miR-378a-5p, hsa-miR-320a-3p, hsa-miR-2861, hsa-miR-3908, hsa-miR-654-3p, hsa-miR-940, hsa-miR-7154-3p, hsa-miR-1273c, hsa-miR-4756-3p, hsa-miR-4699-5p, hsa-miR-15b-5p, hsa-miR-1265, hsa-miR-625-3p, hsa-let-7g-5p, hsa-miR-4639-3p, hsa-miR-301b-3p, hsa-miR-4633-3p, hsa-miR-103a-3p, hsa-miR-3680-5p, hsa-miR-4436a, hsa-miR-3173-5p, hsa-miR-548at-3p, hsa-miR-186-3p, hsa-miR-5009-3p, hsa-miR-1913,
hsa-miR-324-5p, hsa-miR-635, hsa-miR-4494, hsa-miR-410-5p, hsa-miR-4432, hsa-miR-517a-3p, hsa-miR-4745-3p, hsa-miR-122-5p, hsa-miR-126-3p, hsa-miR-662, hsa-miR-3178, hsa-miR-6508-3p, hsa-miR-136-3p, hsa-miR-556-3p, hsa-miR-105-5p, hsa-miR-600, hsa-miR-6731-5p, hsa-miR-296-3p, hsa-miR-6758-3p, hsa-miR-1228-5p, hsa-miR-4662b, hsa-miR-215-5p, hsa-miR-6759-5p, hsa-miR-4302, hsa-miR-4774-3p,
hsa-miR-1228-3p, hsa-miR-6083, hsa-miR-129-1-3p, hsa-miR-21-3p, hsa-miR-449c-5p, hsa-miR-33b-5p, hsa-miR-2682-3p, hsa-miR-4777-3p, hsa-miR-181a-5p, hsa-miR-4665-5p, hsa-miR-548e-5p, hsa-miR-519c-5p, hsa-miR-6858-3p, hsa-miR-589-3p, hsa-miR-7112-3p, hsa-miR-192-3p, hsa-miR-6754-3p, hsa-miR-8072, hsa-miR-29a-5p, hsa-miR-5787, hsa-miR-1297, hsa-miR-4312, hsa-miR-448, hsa-miR-6818-5p, hsa-miR-4445-3p,
hsa-miR-516a-3p, hsa-miR-548s, hsa-miR-218-2-3p, hsa-miR-5585-5p, hsa-miR-376a-3p, hsa-miR-491-3p, hsa-miR-548am-5p, hsa-miR-4256, hsa-miR-570-5p, hsa-miR-520g-3p, hsa-miR-194-5p, hsa-miR-6771-3p, hsa-miR-3613-5p, hsa-miR-96-3p, hsa-miR-424-3p, hsa-miR-4703-3p, hsa-miR-148a-3p, hsa-miR-6728-5p, hsa-miR-4287, hsa-miR-30c-1-3p, hsa-miR-648, hsa-miR-6761-3p, hsa-miR-762, hsa-miR-8087, hsa-miR-1258,
hsa-miR-5011-5p, hsa-miR-3126-3p, hsa-miR-548bb-5p, hsa-miR-101-3p, hsa-miR-6501-3p, hsa-miR-922, hsa-miR-7110-3p, hsa-miR-6891-5p, hsa-miR-1268b, hsa-miR-890, hsa-miR-4489, hsa-miR-3679-3p, hsa-miR-6818-3p, hsa-miR-3157-3p, hsa-miR-6755-5p, hsa-miR-4638-3p, hsa-miR-6509-3p, hsa-miR-3163, hsa-miR-4704-3p, hsa-miR-133b, hsa-miR-548z, hsa-miR-548ab, hsa-miR-6804-5p, hsa-miR-4726-3p, hsa-miR-7159-5p,
hsa-miR-6866-3p, hsa-miR-548x-3p, hsa-miR-449a, hsa-miR-7158-3p, hsa-miR-302d-5p, hsa-miR-7161-5p, hsa-miR-301a-5p, hsa-miR-4803, hsa-miR-519a-3p, hsa-miR-7162-5p, hsa-miR-571, hsa-miR-4664-5p, hsa-miR-3116, hsa-miR-4273, hsa-miR-7160-3p, hsa-miR-5580-5p, hsa-miR-100-5p, hsa-miR-646, hsa-miR-515-3p, hsa-miR-597-3p, hsa-miR-6768-3p, hsa-miR-548u, hsa-miR-6895-3p, hsa-miR-4420, hsa-miR-6127,
hsa-miR-6510-3p, hsa-miR-920, hsa-miR-4795-3p, hsa-miR-508-5p, hsa-miR-6749-3p, hsa-miR-5047, hsa-miR-25-3p, hsa-miR-3177-3p, hsa-miR-4632-3p, hsa-miR-4680-3p, hsa-miR-7856-5p, hsa-miR-27b-3p, hsa-miR-7109-5p, hsa-miR-4799-3p, hsa-miR-6726-3p, hsa-miR-1207-3p, hsa-miR-4795-5p, hsa-miR-6801-5p, hsa-miR-378f, hsa-miR-4520-2-3p, hsa-miR-548j-5p, hsa-miR-548c-3p, hsa-miR-302c-5p, hsa-miR-4666b, hsa-miR-378h,
hsa-miR-4260, hsa-miR-875-5p, hsa-miR-6514-3p, hsa-miR-1298-5p, hsa-miR-3191-5p, hsa-miR-382-5p, hsa-miR-3169, hsa-miR-7848-3p, hsa-miR-135a-3p, hsa-miR-550a-3p, hsa-miR-1204, hsa-miR-195-5p, hsa-miR-3168, hsa-miR-323a-5p, hsa-miR-643, hsa-miR-517c-3p, hsa-miR-660-3p, hsa-miR-6752-5p, hsa-miR-6876-5p, hsa-miR-4716-3p, hsa-miR-1238-3p, hsa-miR-1-5p, hsa-miR-211-3p, hsa-miR-299-5p, hsa-miR-556-5p,
hsa-miR-6860, hsa-miR-6867-3p, hsa-miR-8071, hsa-miR-3155b, hsa-miR-524-3p, hsa-miR-22-5p, hsa-miR-126-5p, hsa-miR-6853-3p, hsa-miR-300, hsa-miR-660-5p, hsa-miR-149-3p, hsa-miR-4767, hsa-miR-545-3p, hsa-miR-4747-3p, hsa-miR-4430, hsa-miR-3064-5p, hsa-miR-7977, hsa-miR-4650-3p, hsa-miR-3664-3p, hsa-miR-675-5p, hsa-miR-6803-5p, hsa-miR-379-5p, hsa-miR-3940-3p, hsa-miR-5591-5p, hsa-miR-4455

microRNA set: negative regulation of transcription by RNA polymerase II (GO:0000122)
